microvesicle
Homo sapiens, miEAA, miRandola mature

microRNAs (92):
- hsa-miR-627-5p
- hsa-miR-891a-5p
- hsa-miR-26a-5p
- hsa-miR-222-3p
- hsa-miR-501-5p
- hsa-miR-107
- hsa-miR-27a-3p
- hsa-miR-943
- hsa-miR-133a-3p
- hsa-miR-601
- hsa-miR-200c-3p
- hsa-miR-125b-5p
- hsa-miR-31-5p
- hsa-miR-367-5p
- hsa-miR-320a-3p
- hsa-miR-486-5p
- hsa-miR-21-5p
- hsa-miR-223-3p
- hsa-miR-579-3p
- hsa-miR-141-5p
- hsa-miR-488-3p
- hsa-let-7a-5p
- hsa-miR-375-3p
- hsa-miR-26b-5p
- hsa-miR-142-5p
- hsa-miR-1908-5p
- hsa-miR-383-5p
- hsa-miR-99a-5p
- hsa-miR-23b-3p
- hsa-miR-16-5p
- hsa-miR-34a-5p
- hsa-miR-199b-5p
- hsa-miR-191-5p
- hsa-miR-190a-5p
- hsa-miR-671-5p
- hsa-miR-2861
- hsa-miR-373-3p
- hsa-miR-21-3p
- hsa-miR-20b-5p
- hsa-miR-451a
- hsa-miR-125a-5p
- hsa-miR-15b-5p
- hsa-miR-515-5p
- hsa-miR-205-5p
- hsa-let-7b-5p
- hsa-miR-323a-3p
- hsa-miR-1-3p
- hsa-miR-564
- hsa-miR-24-3p
- hsa-miR-181c-5p
- hsa-miR-1915-3p
- hsa-miR-100-5p
- hsa-miR-219a-5p
- hsa-miR-23a-3p
- hsa-miR-122-5p
- hsa-miR-214-3p
- hsa-miR-29a-3p
- hsa-miR-221-3p
- hsa-miR-145-5p
- hsa-miR-20a-5p
- hsa-miR-9-5p
- hsa-miR-410-3p
- hsa-miR-646
- hsa-miR-17-3p
- hsa-miR-382-5p
- hsa-miR-103a-3p
- hsa-miR-648
- hsa-miR-423-3p
- hsa-miR-19b-3p
- hsa-miR-92a-3p
- hsa-miR-671-3p
- hsa-miR-483-5p
- hsa-miR-148b-3p
- hsa-miR-93-5p
- hsa-miR-204-5p
- hsa-miR-29c-3p
- hsa-miR-196a-5p
- hsa-miR-638
- hsa-miR-452-5p
- hsa-miR-342-3p
- hsa-miR-200b-3p
- hsa-miR-135a-3p
- hsa-miR-17-5p
- hsa-miR-30d-5p
- hsa-miR-432-5p
- hsa-miR-22-3p
- hsa-miR-148a-5p
- hsa-miR-106a-5p
- hsa-miR-302c-3p
- hsa-miR-142-3p
- hsa-miR-29b-3p
- hsa-let-7c-5p
